Organism: Sus scrofa
Source: Gene Ontology annotations
Aspect: biological process
Evidence codes: IEA electronic annotation

Genes annotated directly: involved in, IEA (5):
CLCN2, KCNK1, KCNK13, KCNK9, TREM2

GO term: regulation of resting membrane potential
Any process that modulates the establishment or extent of a resting potential, the electrical charge across the plasma membrane, with the interior of the cell negative with respect to the exterior. The resting potential is the membrane potential of a cell that is not stimulated to be depolarized or hyperpolarized.
Identifier: GO:0060075
Synonyms: regulation of resting potential
Parent terms: is a regulation of membrane potential
